# GOBP_REGULATION_OF_MITOCHONDRIAL_GENE_EXPRESSION

Organism: Homo sapiens
Source: MSigDB 2026.2.Hs, GO biological process

regulation of mitochondrial gene expression

Members (30):
- MTERF3 (mitochondrial transcription termination factor 3)
- MTRES1 (mitochondrial transcription rescue factor 1)
- DDX3X (DEAD-box helicase 3 X-linked)
- METTL4 (methyltransferase 4, N6-adenosine)
- COA3 (cytochrome c oxidase assembly factor 3)
- KANSL1 (KAT8 regulatory NSL complex subunit 1)
- TACO1 (translational activator of cytochrome c oxidase I)
- MPV17L2 (MPV17 mitochondrial inner membrane protein like 2)
- MIURF (mitochondrial elongation factor 1 upstream open reading frame)
- MTG2 (mitochondrial ribosome associated GTPase 2)
- LRPPRC (leucine rich pentatricopeptide repeat containing)
- NSUN3 (NOP2/Sun RNA methyltransferase 3)
- PRKAA1 (protein kinase AMP-activated catalytic subunit alpha 1)
- METTL8 (methyltransferase 8, tRNA N3-cytidine)
- C1QBP (complement C1q binding protein)
- SLC6A6 (solute carrier family 6 member 6)
- TEFM (transcription elongation factor, mitochondrial)
- RPUSD4 (RNA pseudouridine synthase D4)
- SHMT2 (serine hydroxymethyltransferase 2)
- ALKBH1 (alkB homolog 1, histone H2A dioxygenase)
- KAT8 (lysine acetyltransferase 8)
- RPUSD3 (RNA pseudouridine synthase D3)
- FASTKD3 (FASTK mitochondrial RNA regulator 3)
- UQCC2 (ubiquinol-cytochrome c reductase complex assembly factor 2)
- TRUB2 (TruB pseudouridine synthase family member 2)
- KANSL3 (KAT8 regulatory NSL complex subunit 3)
- MALSU1 (mitochondrial assembly of ribosomal large subunit 1)
- NFAT5 (nuclear factor of activated T cells 5)
- MTG1 (mitochondrial ribosome associated GTPase 1)
- RMND1 (required for meiotic nuclear division 1 homolog)

Exact source: GO:0062125
